HIPK4
Homo sapiens, Harmonizome dataset Kinase Library Serine Threonine Kinome Atlas

homeodomain interacting protein kinase 4.  (NCBI Entrez Gene Database, 147746)

Set type: kinase
Association: substrate-kinase associations from high-thorughput phosphoproteomics data
Measurement: protein phosphorylation by PSPA

Genes (100):
- DCHS1 (dachsous cadherin-related 1)
- MED12 (mediator complex subunit 12)
- KMT2B (lysine methyltransferase 2B)
- TTN (titin)
- PROB1 (proline rich basic protein 1)
- MICALL2 (MICAL like 2)
- NIBAN2 (niban apoptosis regulator 2)
- SYNPO2L (synaptopodin 2 like)
- MAP7D1 (MAP7 domain containing 1)
- IRAK1 (interleukin 1 receptor associated kinase 1)
- KHNYN (KH and NYN domain containing)
- SPINDOC (spindlin interactor and repressor of chromatin binding)
- SCAF1 (SR-related CTD associated factor 1)
- ANKRD17 (ankyrin repeat domain 17)
- HIC1 (HIC ZBTB transcriptional repressor 1)
- FAM110A (family with sequence similarity 110 member A)
- DNAAF2 (dynein axonemal assembly factor 2)
- SCAP (SREBF chaperone)
- SPEN (spen family transcriptional repressor)
- CIC (capicua transcriptional repressor)
- RABGAP1L (RAB GTPase activating protein 1 like)
- RPUSD1 (RNA pseudouridine synthase domain containing 1)
- EPS8 (EGFR pathway substrate 8, signaling adaptor)
- TSC22D4 (TSC22 domain family member 4)
- CROCC (ciliary rootlet coiled-coil, rootletin)
- SEMA6B (semaphorin 6B)
- SELENON (selenoprotein N)
- WIPF1 (WAS/WASL interacting protein family member 1)
- CASKIN1 (CASK interacting protein 1)
- MYO18B (myosin XVIIIB)
- GPSM3 (G protein signaling modulator 3)
- STAC2 (SH3 and cysteine rich domain 2)
- ADRB1 (adrenoceptor beta 1)
- HR (HR lysine demethylase and nuclear receptor corepressor)
- SEMA4C (semaphorin 4C)
- CC2D1A (coiled-coil and C2 domain containing 1A)
- PPME1 (protein phosphatase methylesterase 1)
- FLJ22184
- PLEKHA5 (pleckstrin homology domain containing A5)
- BAHD1 (bromo adjacent homology domain containing 1)
- DNM1 (dynamin 1)
- PLEKHG5 (pleckstrin homology and RhoGEF domain containing G5)
- TPRN (taperin)
- CADPS (calcium dependent secretion activator)
- SRSF2 (serine and arginine rich splicing factor 2)
- DOT1L (DOT1 like histone lysine methyltransferase)
- MIER1 (MIER1 transcriptional regulator)
- ARHGAP9 (Rho GTPase activating protein 9)
- CENPA (centromere protein A)
- PRRC2A (proline rich coiled-coil 2A)
- RLF (RLF zinc finger)
- LYL1 (LYL1 basic helix-loop-helix family member)
- FCHO2 (FCH and mu domain containing endocytic adaptor 2)
- DRD4 (dopamine receptor D4)
- KDF1 (keratinocyte differentiation factor 1)
- BAIAP2L2 (BAR/IMD domain containing adaptor protein 2 like 2)
- HNRNPU (heterogeneous nuclear ribonucleoprotein U)
- AGGF1 (angiogenic factor with G-patch and FHA domains 1)
- YRDC (yrdC N6-threonylcarbamoyltransferase domain containing)
- HOXD9 (homeobox D9)
- SCX (scleraxis bHLH transcription factor)
- ZNF142 (zinc finger protein 142)
- SCARF2 (scavenger receptor class F member 2)
- CRACD (capping protein inhibiting regulator of actin dynamics)
- COL14A1 (collagen type XIV alpha 1 chain)
- PPP1R13L (protein phosphatase 1 regulatory subunit 13 like)
- GAS2L1 (growth arrest specific 2 like 1)
- BCL3 (BCL3 transcription coactivator)
- ZFHX3 (zinc finger homeobox 3)
- BCL2L12 (BCL2 like 12)
- YBX2 (Y-box binding protein 2)
- MTX1 (metaxin 1)
- PTDSS2 (phosphatidylserine synthase 2)
- FBXO46 (F-box protein 46)
- ENOX1 (ecto-NOX disulfide-thiol exchanger 1)
- ENOX2 (ecto-NOX disulfide-thiol exchanger 2)
- TAF3 (TATA-box binding protein associated factor 3)
- TNRC18 (trinucleotide repeat containing 18)
- ITPKB (inositol-trisphosphate 3-kinase B)
- PIK3R2 (phosphoinositide-3-kinase regulatory subunit 2)
- SOBP (sine oculis binding protein homolog)
- MCRS1 (microspherule protein 1)
- PPP1R37 (protein phosphatase 1 regulatory subunit 37)
- ZFP36 (ZFP36 zinc finger CCCH-type)
- METTL14 (methyltransferase 14, N6-adenosine-methyltransferase non-catalytic subunit)
- NOCT (nocturnin)
- HSF1 (heat shock transcription factor 1)
- CASS4 (Cas scaffold protein family member 4)
- CCSAP (centriole, cilia and spindle associated protein)
- RARA (retinoic acid receptor alpha)
- ZFPM1 (zinc finger protein, FOG family member 1)
- CNOT12 (CCR4-NOT transcription complex subunit 12)
- KLRG2 (killer cell lectin like receptor G2)
- POM121 (POM121 transmembrane nucleoporin)
- SPOP (speckle type BTB/POZ protein)
- ZC3H13 (zinc finger CCCH-type containing 13)
- SRRM1 (serine and arginine repetitive matrix 1)
- SRRM2 (serine/arginine repetitive matrix 2)
- SPTBN1 (spectrin beta, non-erythrocytic 1)
- SHKBP1 (SH3KBP1 binding protein 1)
